Organism: Homo sapiens
Source: ChEA3 tissue library, endocrine glands
Content: genes co-expressed with the factor in samples of this tissue

Co-expressed genes (300):
EPX, RFPL3, ENPP7P14, ACE3P, HTR6, RP11-460I13.6, GAPDHP54, THAP12P8, PPP1R2P4, RP11-266L9.3, MSMB, SPACA5B, ARSLP1, OR6M2P, PVALEF, DNAI2, ACTL9, CACNG5, RP11-47A17.2, AF146191.8, FAM27E2, RP11-116B19.2, NENFP2, OR52E1, CYP4F9P,
CSTP2, MICC, RP11-636N17.1, CTC-447K7.1, NECAP1P1, LRRC37A12P, OPALIN, GPR101, RP11-629O4.1, EIF4BP4, DGAT2L7P, DEFB127, CTD-2195M18.2, TRBV6-1, VN1R96P, RP11-419M24.1, RP11-791G16.5, CST9, RP11-747I9.1, LCE5A, RP1-305G21.1, RP11-140C5.3, PPIL1P1, SDR42E1P1, IGHVIII-11-1,
RP11-182E14.1, RP11-10F11.2, OR2A12, KATNBL1P2, CH17-128G5.1, FAM197Y9, EVX2, AL590762.7, RP11-109L13.5, IZUMO1R, USP17L23, USP17L27, USP17L28, USP17L29, USP17L30, POM121L2, USP17L5, RP11-588F10.1, RP11-34H11.3, RP11-483E23.3, ALG1L7P, IGLVV-58, IGLVI-38, OR4G2P, RP13-75G22.1,
OR5M4P, KRT17P2, PABPC1P5, KIF18BP1, TMEM82, MRPL40P1, OR2A5, OR5D18, RP11-12L8.2, GRM5, HSFX2, MCCD1P2, RP11-66N5.2, MRPL2P1, RP11-54C4.2, TRIM50, IGKV1OR2-2, C8orf74, RP11-313I2.10, BTBD6P1, RP11-503I22.2, FAM166AP10, TRIM60P15, RP11-1217F2.17, SDR42E1P2,
RP11-440D17.5, RP5-1136G13.1, UNC93B4, AC013403.13, RP11-292I17.1, RP11-588L15.1, CTD-3187F8.15, RP11-355B11.1, ADAM21P1, GLYATL1P4, MTND6P6, RP11-170N16.1, CUBNP3, MRPS6P4, BNIP5, PGLYRP4, OR7E148P, RP11-844G16.1, MYRFL, SDR42E1P4, RP11-101B14.1, ACTR3BP2, CHODL, GOLGA6B, ABCG8,
CYP26A1, AC000081.2, RP1-153P14.3, GABRR3, SPMIP7, AC105342.1, AC109829.1, RP11-211A18.2, HNRNPA1P58, SCGN, HAUS1P2, RP11-434D2.10, RP11-740N7.4, RP11-1084J3.3, PRR32, RP11-1100L3.4, KRT18P15, CROCCP5, SIGLEC17P, CTB-95D12.1, RPL12P44, DNAJA1P5, PDSS1P1, FOSL1P1, RP11-160C18.2,
EGLN1P1, GNL2P1, OR10H1, TTLL13, ELL2P3, RP4-758J24.4, CYP2G1P, NPIPB1P, RP5-850E9.3, HLA-P, CTC-571O20.1, ASPRV1, VDAC1P3, SLC16A6P1, MROH2B, ALOX15P2, KRT18P8, RP1-300I2.2, BRI3P1, SLC45A1, USH1G, KCNJ18, CTD-2651C21.3, RP11-433O3.1, RDH8,
NKAIN1P1, TIFAB, RP5-1132H15.3, VN1R51P, LIPN, RP11-1281K21.2, RP11-368M16.3, AC144838.3, PCSK4, CBX1P4, HSD17B7P1, AC018755.16, HNRNPA1P14, LINGO4, PEBP1P1, DMAC1P1, RP11-19N8.2, CTC-490E21.12, FOXS1, SIRPB3P, TBC1D3D, CTA-85E5.6, NF1P8, RP4-740C4.5, NPY2R,
AC092664.1, CFAP119, SERPINH1P1, CHCHD4P3, NPSR1, AQP8, IGKV1-13, SF3A3P2, AC090954.5, ZAN, SH3GL1P1, SCML2P2, CCDC178, PIP5K1P1, PDLIM1P4, OR8B2, RP11-566K11.2, RP11-517P14.7, ARF4P4, RGS9BP, NF1P10, SLC17A1, CYB561D2, ACTBP7, ADAMTS7P3,
RP11-452D2.1, RP3-407E4.3, RP5-966M1.7, NPIPB7, SH3GL1P2, CTRB2, HAUS6P3, RP11-434I12.5, ART2P, TRAV20, HOXC8, HIGD1AP17, RP11-5P18.10, RP11-713H12.2, RP11-447L10.1, SLC38A3, SIGLEC22P, NANOGNBP2, CSRP3, FAM131C, GUSBP4, RP11-567G24.1, PNLDC1, SKOR1, LDHAP1,
FAM166AP7, NRBF2P2, RP11-73B8.1, XKR7, GAB4, RP11-631M21.7, RP11-228M15.1, RP1-145M24.1, ANO2, ECEL1P2, FEN1P1, DRC1, KRT83, CABP1, SAA4, TRIM67, LIPK, SERPINE3, ZNF285BP, TATDN2P3, HNRNPA1P7, RSPO1, OR8T1P, AIMP1P1, NLE1,
ABCB10P4, NOX3, RP11-421K23.1, GLRA1, RP11-589M4.4, HRC, CLCN1, TAF9BP1, USP17L24, USP17L25, USP17L26, LHX3, WDR24, COLQ, TNPO1P3, NDUFB4P1, IGKV1OR22-1, RPSAP70, LILRB4, SLC35G6, FAM218A, SYT2, RFPL3S, ADAMTS13, RFX6

Transcription factor: LHX8 (LIM homeobox 8)
